Organism: Homo sapiens
Source: Harmonizome
Gene-disease associations sourced from curated repositories, GWAS catalogues, animal models and the scientific literature

Red Cell Adenylate Kinase Deficiency: AK1
Follicular Cyst: AMH, CSF2, SCARB1, TIMP2
Urethrovaginal Fistula: DYNC2H1, IFT80, UBR1, DYNC2I2, WDR35, DYNC2I1
  The presence of a fistula between the vagina and the urethra. (Human Phenotype Ontology, HP_0008716)
Congenital Heart Disease: CD276, NFATC1, TBX20
  OMIM mapping confirmed by DO. [SN]. (Human Disease Ontology, DOID_1682)
Ischemic Priapism: LOX
Cancer Other: APC, PMS2
Interferon Gamma, Receptor 1, Deficiency: IFNGR1, IL12RB1
Chronic Wasting Disease (Cwd): POU3F3, PRDX2, PRNP, UQCC2
Congenital Cerebral Palsy: KANK1, POMC
Desmoplastic Cerebral Astrocytoma Of Infancy: TP53
Hereditary Hypertyrosinemia: FAH
Non-Small Cell Adenocarcinoma: CADM1, CDH1, FOXP1, GJB2, IGF2R
Gastrointestinal Atresia: FOXF1, SIN3A, TTC7A
Megalencephaly, Autosomal Dominant: FOXP1, MTOR, PIK3CA, PTCH1, SCN1A
Pediatric Intraocular Retinoblastoma: APEX1, AZIN2, GADL1
Other Disorders Of Lipoid Metabolism: SREBF1, SREBF2
Primary Intraocular Non-Hodgkin Malignant Lymphoma: IL10, IL6
Posterior Ischemic Optic Neuropathy: IFNA2
Autosomal Dominant Optic Atrophy Plus Syndrome: OPA1
Gastrointestinal Amyloidosis: LYZ, SPACA3, TTR
Trimethylaminuria: FMO2, FMO3, MBP
  Increased concentration of trimethylamine in the urine. (Human Phenotype Ontology, HP_0003614)
Nonruptured Cerebral Aneurysm: EMD
Brachymesophalangia: HOXD13, IFT57
Thyroglobulin Deficiency: TG
2-Methylbutyryl-Coa Dehydrogenase Deficiency: ACADSB
Adult Polyglucosan Body Neuropathy: GBE1
Hereditary Opalescent Dentin (Disorder): DSPP
Familial Non-Neuropathic Amyloidosis: NLRP3, TNFRSF1A
Chronic Non-Spherocytic Hemolytic Anemia: G6PD, GPI
Dysarthrophonia: SPG11

Collection: DisGeNET Gene-Disease Associations
